# abnormal cranial neural crest morphology

Organism: Xenopus tropicalis
Source: Xenbase phenotype annotations

Any unspecified morphological anomaly of the cranial neural crest, such as, for example, abnormal shape or colour.

Genes whose perturbation gives this phenotype (1):
- hif1a (hypoxia inducible factor 1 subunit alpha): morpholino injection PMID:35065905

Identifier: XPO:0102145
Synonyms: abnormal morphology of cranial neural crest
